Organism: Homo sapiens
Source: Probes & Drugs

Targets (5):
- PIK3CA (phosphatidylinositol-4,5-bisphosphate 3-kinase catalytic subunit alpha): biochemical pActivity 5.42
- PIK3CB (phosphatidylinositol-4,5-bisphosphate 3-kinase catalytic subunit beta): biochemical pActivity 4.3
- PRKDC (protein kinase, DNA-activated, catalytic subunit): biochemical pActivity 6.6
- PIK3CG (phosphatidylinositol-4,5-bisphosphate 3-kinase catalytic subunit gamma): biochemical pActivity 5.19
- PIK3CD (phosphatidylinositol-4,5-bisphosphate 3-kinase catalytic subunit delta): biochemical pActivity 5.54

Compound: PD119219
